# pancreatitis

Organism: Rattus norvegicus
Source: Rat Genome Database disease ontology annotations
Evidence codes: IAGP association of genotype and phenotype; IDA direct assay; IEP expression pattern; IMP mutant phenotype; ISO sequence orthology; ISS sequence or structural similarity

A pancreas disease that is characterized by inflammation of the pancreas.

Genes annotated directly (114):
- Adcy3 (adenylate cyclase 3): ISO from ClinVar PMID:25741868
- Alas2 (5'-aminolevulinate synthase 2): ISO from ClinVar
- Alb (albumin): ISO from CTD PMID:17169977
- Bdkrb2 (bradykinin receptor B2): IMP PMID:7791078
- Bnip3l (BCL2 interacting protein 3 like): IEP PMID:14530762
- Camp (cathelicidin antimicrobial peptide): IEP PMID:26370175
- Casp12 (caspase 12): IEP PMID:16574987
- Casp3 (caspase 3): IEP PMID:16574987
- Cck (cholecystokinin): ISO from CTD PMID:16187300
- Ccl2 (C-C motif chemokine ligand 2): IEP PMID:19111613; IMP PMID:18297440; ISO PMID:16284287
- Ccl5 (C-C motif chemokine ligand 5): IEP PMID:16843865; ISO PMID:16614115
- Cd14 (CD14 molecule): ISO PMID:19201771
- Cel (carboxyl ester lipase): ISS from MouseDO
- Cftr (CF transmembrane conductance regulator): ISO from ClinVar PMID:12820707; ISO from CTD PMID:18360295
- Cldn2 (claudin 2): ISO from CTD PMID:23143602
- Cnr1 (cannabinoid receptor 1): ISO from CTD PMID:17484889
- Cnr2 (cannabinoid receptor 2): IEP PMID:19070664; ISO from CTD PMID:17484889
- Cpa1 (carboxypeptidase A1): ISO from ClinVar PMID:23955596; ISS from MouseDO
- Ctrb1 (chymotrypsinogen B1): IEP PMID:1716058
- Ctsl (cathepsin L): IEP PMID:19805911
- Dnm1l (dynamin 1-like): ISO from ClinVar PMID:20696759
- Dusp1 (dual specificity phosphatase 1): IEP PMID:11027531
- Dusp10 (dual specificity phosphatase 10): IEP PMID:11027531
- Dusp6 (dual specificity phosphatase 6): IEP PMID:11027531
- Egf (epidermal growth factor): ISO PMID:20127414
- Egr1 (early growth response 1): IEP PMID:16124058
- Fdx1 (ferredoxin 1): IEP PMID:12709512
- Fga (fibrinogen alpha chain): IEP PMID:19954227
- Fgb (fibrinogen beta chain): IEP PMID:19954227
- Fgg (fibrinogen gamma chain): IEP PMID:19954227
- Hgf (hepatocyte growth factor): ISO from CTD PMID:14751415
- Hsp90ab1 (heat shock protein 90 alpha family class B member 1): IEP PMID:19346995
- Htr2a (5-hydroxytryptamine receptor 2A): IDA PMID:16183055
- Icam1 (intercellular adhesion molecule 1): ISO PMID:12923961 | treatment, IEP PMID:23125085
- Ikbkb (inhibitor of nuclear factor kappa B kinase subunit beta): treatment, ISO PMID:17525799
- Il13 (interleukin 13): IEP PMID:20100461; ISO PMID:20100461
- Il15 (interleukin 15): IDA PMID:20332642
- Il18 (interleukin 18): IEP PMID:19238530 | treatment, IEP PMID:23983797
- Il1b (interleukin 1 beta): IDA PMID:23070084
- Ins2 (insulin 2): ISO from CTD PMID:17163263
- Itgb2 (integrin subunit beta 2): ISO PMID:22490516
- Kcnq2 (potassium voltage-gated channel subfamily Q member 2): ISO from ClinVar PMID:12742592
- Klk1 (kallikrein 1): IEP PMID:12770935
- Lepr (leptin receptor): IAGP PMID:21836382
- Lpl (lipoprotein lipase): ISO from CTD PMID:18936103; ISO from ClinVar PMID:25741868
- Lrba (LPS responsive beige-like anchor protein): ISO from ClinVar PMID:25741868
- Map2k1 (mitogen activated protein kinase kinase 1): severity, ISO PMID:28090569
- Met (MET proto-oncogene, receptor tyrosine kinase): IEP PMID:11737224
- Mir100 (microRNA 100): ISO from CTD PMID:27840954
- Mir130a (microRNA 130a): ISO from CTD PMID:27840954
- Mir130b (microRNA 130b): ISO from CTD PMID:27840954
- Mir141 (microRNA 141): ISO from CTD PMID:27840954
- Mir148a (microRNA 148a): ISO from CTD PMID:27840954
- Mir150 (microRNA 150): ISO from CTD PMID:27840954
- Mir155 (microRNA 155): ISO from CTD PMID:27840954
- Mir181c (microRNA 181c): ISO from CTD PMID:27840954
- Mir181d (microRNA 181d): ISO from CTD PMID:27840954
- Mir182 (microRNA 182): ISO from CTD PMID:27840954
- Mir183 (microRNA 183): ISO from CTD PMID:27840954
- Mir192 (microRNA 192): ISO from CTD PMID:27840954
- Mir200a (microRNA 200a): ISO from CTD PMID:27840954
- Mir200b (microRNA 200b): ISO from CTD PMID:27840954
- Mir200c (microRNA 200c): ISO from CTD PMID:27840954
- Mir20b (microRNA 20b): ISO from CTD PMID:27840954
- Mir214 (microRNA 214): ISO from CTD PMID:27840954
- Mir216a (microRNA 216a): ISO from CTD PMID:27840954
- Mir216b (microRNA 216b): ISO from CTD PMID:27840954
- Mir217 (microRNA 217): ISO from CTD PMID:27840954
- Mir22 (microRNA 22): ISO from CTD PMID:27840954
- Mir27a (microRNA 27a): ISO from CTD PMID:27840954
- Mir27b (microRNA 27b): ISO from CTD PMID:27840954
- Mir29a (microRNA 29a): ISO from CTD PMID:27840954
- Mir30a (microRNA 30a): ISO from CTD PMID:27840954
- Mir30b (microRNA 30b): ISO from CTD PMID:27840954
- Mir31 (microRNA 31): ISO from CTD PMID:27840954
- Mir361 (microRNA 361): ISO from CTD PMID:27840954
- Mir375 (microRNA 375): ISO from CTD PMID:27840954
- Mir429 (microRNA 429): ISO from CTD PMID:27840954
- Mir532 (microRNA 532): ISO from CTD PMID:27840954
- Mpo (myeloperoxidase): ISO from CTD PMID:16440434
- mt-Atp8 (ATP synthase 8, mitochondrial): susceptibility, ISO PMID:19759059
- Nbas (NBAS subunit of NRZ tethering complex): ISO from ClinVar PMID:25741868
- Nod2 (nucleotide-binding oligomerization domain containing 2): IEP PMID:20442679
- Nupr1 (nuclear protein 1, transcriptional regulator): ISO from CTD PMID:16822955
- Parp1 (poly (ADP-ribose) polymerase 1): ISO from CTD PMID:16127429
- Pdgfa (platelet derived growth factor subunit A): IEP PMID:16601314
- Pdgfb (platelet derived growth factor subunit B): ISO PMID:21750433
- Polr3a (RNA polymerase III subunit A): ISO from ClinVar PMID:25741868
- Pparg (peroxisome proliferator-activated receptor gamma): IMP PMID:18583255
- Ppp3ca (protein phosphatase 3 catalytic subunit alpha): ISO from CTD PMID:22952646
- Prss1 (serine protease 1): IEP PMID:9688663 | susceptibility, ISO PMID:8841182
- Prss2 (protease, serine, 2): ISO from CTD PMID:23143602 | susceptibility, ISO PMID:8841182
- Ptgs2 (prostaglandin-endoperoxide synthase 2): ISO from CTD PMID:19820421 | onset, ISO PMID:21372163
- Rhob (ras homolog family member B): ISO from ClinVar PMID:25741868
- RT1-Ba (RT1 class II, locus Ba): ISO from CTD PMID:25217962
- RT1-Db1 (RT1 class II, locus Db1): ISO from CTD PMID:25217962
- Sbds (Sbds, ribosome maturation factor): ISO from ClinVar PMID:12496757
- Sell (selectin L): IEP PMID:16214426
- Serpina1 (serpin family A member 1): IEP PMID:12770935
- Serping1 (serpin family G member 1): treatment, ISO PMID:9176084
- Slc9a1 (solute carrier family 9 member A1): ISO from ClinVar
- Smo (smoothened, frizzled class receptor): IEP PMID:20062892
- Spink1 (serine peptidase inhibitor, Kazal type 1): ISO from ClinVar PMID:10691414; ISO from CTD PMID:23143602
- Srf (serum response factor): ISO PMID:16894357
- Sst (somatostatin): ISO from CTD PMID:7911442
- Tac1 (tachykinin, precursor 1): ISO PMID:16369913
- Tacr1 (tachykinin receptor 1): IMP PMID:18580444; ISO PMID:16369913
- Tlr2 (toll-like receptor 2): IEP PMID:19260515
- Tlr3 (toll-like receptor 3): IEP PMID:21342497
- Tlr4 (toll-like receptor 4): IEP PMID:19260515; ISO PMID:19201771
- Tmem67 (transmembrane protein 67): ISO from ClinVar PMID:19466712
- Trpv1 (transient receptor potential cation channel, subfamily V, member 1): ISO from CTD PMID:17698068
- Vcam1 (vascular cell adhesion molecule 1): ISO PMID:12923961
- Xdh (xanthine dehydrogenase): IEP PMID:14728722

Further genes annotated to more specific terms (99):
- Procr (protein C receptor)
- Mdm2 (MDM2 proto-oncogene)
- Apoa4 (apolipoprotein A4)
- Dll1 (delta like canonical Notch ligand 1)
- Rnf2 (ring finger protein 2)
- Tbxas1 (thromboxane A synthase 1)
- Bmp15 (bone morphogenetic protein 15)
- Cxcl1 (C-X-C motif chemokine ligand 1)
- Cx3cl1 (C-X3-C motif chemokine ligand 1)
- Nqo1 (NAD(P)H quinone dehydrogenase 1)
- Ednra (endothelin receptor type A)
- Ngfr (nerve growth factor receptor)
- Sar1b (secretion associated, Ras related GTPase 1B)
- Kmo (kynurenine 3-monooxygenase)
- Calca (calcitonin-related polypeptide alpha)
- Arf1 (ARF GTPase 1)
- Selp (selectin P)
- Serpine1 (serpin family E member 1)
- Cd59b (CD59b molecule)
- Tbxa2r (thromboxane A2 receptor)
- Cd46 (CD46 molecule)
- Tgfb1 (transforming growth factor, beta 1)
- C5 (complement C5)
- Serpinf1 (serpin family F member 1)
- Irf9 (interferon regulatory factor 9)
- Bcl2l1 (Bcl2-like 1)
- Ifng (interferon gamma)
- Pdx1 (pancreatic and duodenal homeobox 1)
- RT1-Bb (RT1 class II, locus Bb)
- Reg3a (regenerating islet-derived 3 alpha)
- Cd163 (CD163 molecule)
- Dnase1l3 (deoxyribonuclease 1L3)
- Il10 (interleukin 10)
- Gli1 (GLI family zinc finger 1)
- Il1rn (interleukin 1 receptor antagonist)
- Mtnr1b (melatonin receptor 1B)
- Cbs (cystathionine beta synthase)
- F7 (coagulation factor VII)
- Serpinf2 (serpin family F member 2)
- C5ar1 (complement C5a receptor 1)
- Ca2 (carbonic anhydrase 2)
- Lamp2 (lysosome associated membrane protein 2)
- Reg3b (regenerating family member 3 beta)
- Becn1 (beclin 1)
- Pthlh (parathyroid hormone-like hormone)
- Ctsb (cathepsin B)
- Birc5 (baculoviral IAP repeat-containing 5)
- Kit (KIT proto-oncogene receptor tyrosine kinase)
- Il6 (interleukin 6)
- Map1lc3a (microtubule-associated protein 1 light chain 3 alpha)
- Bad (BCL2-associated agonist of cell death)
- Reg1a (regenerating family member 1 alpha)
- Mmp2 (matrix metallopeptidase 2)
- Cxcl2 (C-X-C motif chemokine ligand 2)
- Rela (RELA proto-oncogene, NF-kB subunit)
- Ager (advanced glycosylation end product-specific receptor)
- Jak1 (Janus kinase 1)
- Nfkbia (NFKB inhibitor alpha)
- Ptch1 (patched 1)
- Tnf (tumor necrosis factor)
- Ikbkg (inhibitor of nuclear factor kappa B kinase regulatory subunit gamma)
- Vwf (von Willebrand factor)
- Ca1 (carbonic anhydrase 1)
- Nos1 (nitric oxide synthase 1)
- Trem1 (triggering receptor expressed on myeloid cells 1)
- Bmi1 (BMI1 proto-oncogene, polycomb ring finger)
- Tnfrsf1b (TNF receptor superfamily member 1B)
- Ngf (nerve growth factor)
- Serpinc1 (serpin family C member 1)
- Hspa5 (heat shock protein family A (Hsp70) member 5)
- Cygb (cytoglobin)
- Col1a1 (collagen type I alpha 1 chain)
- Ugt1a7c (UDP glucuronosyltransferase 1 family, polypeptide A7C)
- Elane (elastase, neutrophil expressed)
- Il17a (interleukin 17A)
- F3 (coagulation factor III, tissue factor)
- Faslg (Fas ligand)
- Cdkn1a (cyclin-dependent kinase inhibitor 1A)
- Ctrc (chymotrypsin C)
- Gss (glutathione synthetase)
- Jag1 (jagged canonical Notch ligand 1)
- Nos2 (nitric oxide synthase 2)
- Extl3 (exostosin-like glycosyltransferase 3)
- Dmd (dystrophin)
- Ptafr (platelet-activating factor receptor)
- Lep (leptin)
- Il4 (interleukin 4)
- Proc (protein C, inactivator of coagulation factors Va and VIIIa)
- Mif (macrophage migration inhibitory factor)
- Kras (KRAS proto-oncogene, GTPase)
- Adcyap1 (adenylate cyclase activating polypeptide 1)
- Atp2a2 (ATPase sarcoplasmic/endoplasmic reticulum Ca2+ transporting 2)
- Fgf21 (fibroblast growth factor 21)
- Btg2 (BTG anti-proliferation factor 2)
- Tlr9 (toll-like receptor 9)
- Arg1 (arginase 1)
- Fas (Fas cell surface death receptor)
- Hmgb1 (high mobility group box 1)
- Tnfrsf1a (TNF receptor superfamily member 1A)

Identifier: DOID:4989
Synonyms: pancreatitides
Parent terms: is a pancreas disease; is a Inflammation
Child terms with annotated genes: chronic pancreatitis (36); acute pancreatitis (85); alcoholic pancreatitis (6); Experimental Pancreatitis (45)
